Organism: Mus musculus
Source: Alliance of Genome Resources curated wild-type expression
Aspect: anatomical structure

Genes expressed here (33):
- Hand2 (heart and neural crest derivatives expressed 2): (TS23, RNA in situ)
- Kdm1a (lysine (K)-specific demethylase 1A): (TS22, RNA in situ)
- Hoxc8 (homeobox C8): (TS23, RNA in situ)
- Brd9 (bromodomain containing 9): (TS23, RNA in situ)
- Ring1 (ring finger protein 1): (TS23, RNA in situ)
- Kif1b (kinesin family member 1B): (TS23, RNA in situ)
- Pou3f1 (POU domain, class 3, transcription factor 1): (TS23, RNA in situ)
- Dcun1d3 (defective in cullin neddylation 1 domain containing 3): (TS23, RNA in situ)
- Ldb3 (LIM domain binding 3): (TS23, RNA in situ)
- Six4 (sine oculis-related homeobox 4): (TS23, RNA in situ)
- Pcgf3 (polycomb group ring finger 3): (TS23, RNA in situ)
- Rxrb (retinoid X receptor beta): (TS23, RNA in situ)
- Dnmt1 (DNA methyltransferase 1): (TS23, RNA in situ); (TS22, RNA in situ)
- Acta2 (actin alpha 2, smooth muscle, aorta): (TS28, immunohistochemistry) PMID:25968320
- Cnot7 (CCR4-NOT transcription complex, subunit 7): (TS23, RNA in situ)
- Trim8 (tripartite motif-containing 8): (TS23, RNA in situ)
- Hmbox1 (homeobox containing 1): (TS23, RNA in situ)
- Foxk2 (forkhead box K2): (TS23, RNA in situ)
- Lmo1 (LIM domain only 1): (TS23, RNA in situ)
- Uhrf2 (ubiquitin-like, containing PHD and RING finger domains 2): (TS23, RNA in situ)
- Tomm6 (translocase of outer mitochondrial membrane 6): (TS23, RNA in situ)
- Wdfy2 (WD repeat and FYVE domain containing 2): (TS23, RNA in situ)
- Pias1 (protein inhibitor of activated STAT 1): (TS23, RNA in situ)
- Pknox1 (Pbx/knotted 1 homeobox): (TS23, RNA in situ)
- Myt1l (myelin transcription factor 1-like): (TS23, RNA in situ)
- Elf2 (E74-like factor 2): (TS23, RNA in situ)
- Qrich1 (glutamine-rich 1): (TS23, RNA in situ)
- Lims2 (LIM and senescent cell antigen like domains 2): (TS23, RNA in situ)
- Lztr1 (leucine-zipper-like transcriptional regulator, 1): (TS23, RNA in situ)
- Sox2 (SRY (sex determining region Y)-box 2): (TS23, RNA in situ)
- Cops3 (COP9 signalosome subunit 3): (TS23, RNA in situ)
- Mnt (max binding protein): (TS23, RNA in situ)
- Plxna2 (plexin A2): (TS23, RNA in situ)

Structure: detrusor muscle of bladder trigone
Identifier: EMAPA:28649
Parent terms: part of detrusor muscle of bladder; part of bladder trigone
